GO term: citric acid secretion
Species: Mus musculus
Database: Gene Ontology annotations
Description: The controlled release of citric acid, 2-hydroxy-1,2,3-propanetricarboxylic acid, by a cell or a tissue.
Identifier: GO:0046720
Synonyms: citrate secretion
Parent terms: is a citrate transport; is a acid secretion
Aspect: biological process
Evidence codes: IMP mutant phenotype

Genes annotated directly (1):
- Umod (uromodulin): acts upstream of or within, IMP PMID:20591941
